Relations of Homo sapiens SRPK1 in curated interaction databases, through Pathway Commons

SRPK1 interacts with ABCF1 (IntAct) [PMID 23602568]; ACBD3 (BioGRID) [PMID 35831314]; ACE2 (BioGRID) [PMID 36057605]; ACIN1 (IntAct/BioGRID) [PMID 23602568, 28514442, 33961781]; ADARB1 (BioGRID) [PMID 33961781]; ADI1 (IntAct) [PMID 23602568]; ADPRH (IntAct/BioGRID) [PMID 23602568]; AHCYL1 (IntAct/BioGRID) [PMID 23602568]; AHSA1 (BioGRID) [PMID 22504172]; AKR7L (BioGRID) [PMID 33961781]; ALKBH3 (IntAct/BioGRID) [PMID 23602568]; ALYREF (BioGRID) [PMID 25852190]; AMMECR1L (IntAct/BioGRID) [PMID 23602568]; APEX1 (IntAct/BioGRID) [PMID 23602568]; API5 (BioGRID) [PMID 27684187]; APMAP (IntAct) [PMID 23602568]; APOBEC3C (BioGRID) [PMID 33961781]; APP (BioGRID) [PMID 21832049]; ARCN1 (BioGRID) [PMID 35831314]; ARGLU1 (IntAct/BioGRID) [PMID 23602568]; ARHGAP12 (IntAct/BioGRID) [PMID 23602568]; ARHGAP24 (BioGRID) [PMID 36168627]; ARHGAP26 (IntAct/BioGRID) [PMID 23602568]; ARID4B (BioGRID) [PMID 35831314]; ARK2N (IntAct/BioGRID) [PMID 23602568].
SRPK1 interacts with ARL6IP4 (IntAct/BioGRID) [PMID 23602568, 26186194, 28514442, 33961781]; ASAH1 (IntAct/BioGRID) [PMID 23602568]; ASXL1 (IntAct/BioGRID) [PMID 23602568]; ATAD3B (IntAct/BioGRID) [PMID 32707033]; ATF1 (BioGRID) [PMID 25852190]; AURKA (IntAct/BioGRID) [PMID 23602568]; AURKC (IntAct/BioGRID) [PMID 23602568]; BARD1 (BioGRID) [PMID 22990118]; BCAR1 (IntAct) [PMID 28007913]; BCLAF1 (IntAct/BioGRID) [PMID 23602568, 32707033]; BMP4 (BioGRID) [PMID 27684187]; BRD4 (BioGRID) [PMID 30554943]; C11orf52 (IntAct/BioGRID) [PMID 23602568]; C11orf87 (IntAct/BioGRID) [PMID 23602568]; C15orf39 (IntAct) [PMID 23602568]; C16orf78 (IntAct/BioGRID) [PMID 23602568]; C1orf35 (IntAct/BioGRID) [PMID 23602568]; C7orf50 (IntAct/BioGRID) [PMID 32707033]; C9orf72 (IntAct/BioGRID) [PMID 23602568]; CAB39L (IntAct) [PMID 23602568]; CACNB1 (BioGRID) [PMID 23602568]; CALML3 (IntAct/BioGRID) [PMID 32707033]; CAMK2D (IntAct/BioGRID) [PMID 23602568]; CAND1 (IntAct/BioGRID) [PMID 21145461]; CBX3 (IntAct/BioGRID) [PMID 32707033].
SRPK1 interacts with CBX5 (IntAct/BioGRID) [PMID 23602568]; CCDC86 (IntAct/BioGRID) [PMID 32707033]; CCNF (BioGRID) [PMID 36114006]; CDC42EP3 (IntAct/BioGRID) [PMID 23602568]; CDC42EP4 (IntAct) [PMID 23602568]; CDC5L (IntAct/BioGRID) [PMID 32707033]; CDK7 (IntAct/BioGRID) [PMID 23602568, 32707033]; CDKL3 (IntAct/BioGRID) [PMID 23602568]; CEBPZ (IntAct/BioGRID) [PMID 32707033]; CEP135 (IntAct/BioGRID) [PMID 26638075]; CEP19 (IntAct/BioGRID) [PMID 26638075]; CEP63 (IntAct) [PMID 35709258]; CFTR (IntAct) [PMID 36012204]; CHD4 (BioGRID) [PMID 28977666]; CHEK2 (IntAct/BioGRID) [PMID 23602568]; CHERP (IntAct/BioGRID) [PMID 23602568]; CHTOP (IntAct/BioGRID) [PMID 25852190, 32707033]; CHUK (IntAct/BioGRID) [PMID 23602568]; CIAO1 (IntAct/BioGRID) [PMID 23602568]; CIMAP1D (IntAct/BioGRID) [PMID 23602568]; CIT (BioGRID) [PMID 31586073]; CLIC5 (IntAct/BioGRID) [PMID 23602568]; CLK1 (IntAct/BioGRID) [PMID 23602568]; CLK3 (IntAct/BioGRID) [PMID 32707033]; CLK4 (IntAct/BioGRID) [PMID 23602568].
SRPK1 interacts with CNGB3 (BioGRID) [PMID 36736316]; COPB1 (BioGRID) [PMID 35831314]; COPB2 (BioGRID) [PMID 35831314]; COPS5 (IntAct/BioGRID) [PMID 21145461]; COX15 (IntAct/BioGRID) [PMID 29128334]; CPSF6 (BioGRID) [PMID 35271311]; CRHR1 (IntAct/BioGRID) [PMID 23602568]; CSAG1 (IntAct/BioGRID) [PMID 23602568]; CSNK1G2 (IntAct/BioGRID) [PMID 32707033]; CTCF (IntAct/BioGRID) [PMID 34591612]; CUL3 (IntAct/BioGRID) [PMID 21145461, 35563538]; DAW1 (IntAct/BioGRID) [PMID 23602568]; DDRGK1 (BioGRID) [PMID 32807901]; DDX1 (BioGRID) [PMID 35831314]; DDX17 (BioGRID) [PMID 35831314]; DDX18 (IntAct/BioGRID) [PMID 32707033]; DDX21 (IntAct/BioGRID) [PMID 15034300, 35831314]; DDX23 (IntAct/BioGRID) [PMID 32707033, 34079125]; DDX24 (IntAct/BioGRID) [PMID 32707033]; DDX27 (IntAct/BioGRID) [PMID 32707033]; DDX3X (BioGRID) [PMID 35831314]; DDX46 (IntAct/BioGRID) [PMID 32707033]; DDX47 (IntAct/BioGRID) [PMID 23602568]; DDX5 (IntAct/BioGRID) [PMID 25852190, 32707033, 35831314]; DDX50 (HPRD) [PMID 15034300].
SRPK1 interacts with DDX54 (IntAct/BioGRID) [PMID 32707033]; DEFA1 (IntAct) [PMID 32707033]; DEFA1B (IntAct) [PMID 32707033]; DGCR8 (IntAct/BioGRID) [PMID 23602568, 28514442, 33961781]; DHX15 (IntAct/BioGRID) [PMID 32707033, 35831314]; DHX30 (IntAct/BioGRID) [PMID 32707033]; DHX8 (IntAct/BioGRID) [PMID 23602568, 26186194, 28514442, 33961781, 34079125]; DHX9 (IntAct/BioGRID/HPRD) [PMID 15034300, 35831314]; DIMT1 (IntAct/BioGRID) [PMID 32707033]; DKC1 (IntAct/BioGRID) [PMID 32707033]; DNAJC2 (BioGRID) [PMID 33957083]; DNAJC8 (IntAct/BioGRID) [PMID 23602568]; DNAJC9 (IntAct/BioGRID) [PMID 32707033, 33957083]; DOT1L (BioGRID) [PMID 35850772]; DRG1 (BioGRID) [PMID 35271311]; DROSHA (IntAct/BioGRID) [PMID 23602568, 24778252, 28514442, 33961781]; DUS1L (IntAct) [PMID 23602568]; DUSP6 (IntAct/BioGRID) [PMID 23602568]; DYRK1A (BioGRID) [PMID 31024071]; EBNA1BP2 (IntAct/BioGRID) [PMID 32707033]; ECM1 (IntAct/BioGRID) [PMID 23602568]; ECT2 (BioGRID) [PMID 31586073]; EFTUD2 (BioGRID) [PMID 28515276]; EIF2AK2 (IntAct/BioGRID) [PMID 32707033]; EIF3E (IntAct/BioGRID) [PMID 26496610].
SRPK1 interacts with EIF3M (IntAct/BioGRID) [PMID 23602568]; EIF4A3 (IntAct/BioGRID) [PMID 23602568]; ELANE (IntAct/BioGRID) [PMID 32707033]; ELAVL1 (BioGRID) [PMID 19322201]; EMILIN1 (IntAct) [PMID 23602568]; EP300 (BioGRID) [PMID 33742100]; EPB41L4A (IntAct/BioGRID) [PMID 23602568]; EPHA3 (IntAct/BioGRID) [PMID 23602568]; ERBB2 (IntAct/BioGRID) [PMID 23602568]; ESR1 (IntAct/BioGRID) [PMID 21182205, 31527615, 33731348]; ESR2 (BioGRID) [PMID 29509190]; ESRRG (IntAct/BioGRID) [PMID 23602568]; EWSR1 (IntAct/BioGRID) [PMID 25852190]; FAM124A (IntAct/BioGRID) [PMID 23602568]; FAM76B (IntAct/BioGRID) [PMID 23602568]; FBL (BioGRID) [PMID 34079125]; FBXO15 (IntAct) [PMID 23602568]; FBXW7 (BioGRID) [PMID 33658012]; FERMT1 (HPRD) [PMID 9472028]; FGF1 (IntAct) [PMID 23602568]; FGF12 (IntAct/BioGRID) [PMID 23602568]; FGF8 (IntAct/BioGRID) [PMID 28514442, 33961781]; FGFBP1 (BioGRID) [PMID 33961781]; FHL1 (IntAct/BioGRID) [PMID 23602568]; FKBP3 (IntAct/BioGRID) [PMID 23602568].
SRPK1 interacts with FLOT1 (IntAct/BioGRID) [PMID 23602568]; FLT1 (IntAct/BioGRID) [PMID 23602568]; FLT3 (IntAct/BioGRID) [PMID 35384245]; FLT4 (IntAct/BioGRID) [PMID 35384245]; FMR1 (IntAct) [PMID 32525608]; FOS (IntAct) [PMID 23602568]; FOXA1 (BioGRID) [PMID 30572598]; FTSJ3 (IntAct/BioGRID) [PMID 32707033]; FUS (IntAct/BioGRID) [PMID 25852190]; FZR1 (BioGRID) [PMID 33306668]; GABARAP (IntAct/BioGRID) [PMID 23602568]; GABARAPL1 (IntAct/BioGRID) [PMID 23602568]; GANAB (BioGRID) [PMID 35831314]; GAR1 (IntAct/BioGRID) [PMID 32707033]; GLDC (BioGRID) [PMID 34244482]; GLI1 (BioGRID) [PMID 31462707]; GNPTG (IntAct) [PMID 23602568]; GRK5 (BioGRID) [PMID 22952844]; GRWD1 (BioGRID) [PMID 29991511]; GSK3A (BioGRID) [PMID 27684187]; GSTP1 (IntAct/BioGRID) [PMID 32707033]; GTPBP4 (IntAct/BioGRID) [PMID 32707033]; H1-4 (BioGRID) [PMID 33961781]; H2AB2 (BioGRID) [PMID 33961781]; H2AB3 (BioGRID) [PMID 33961781].
SRPK1 interacts with H3C1 (BioGRID) [PMID 34079125]; H3C10 (BioGRID) [PMID 34079125]; H3C11 (BioGRID) [PMID 34079125]; H3C12 (BioGRID) [PMID 34079125]; H3C2 (BioGRID) [PMID 34079125]; H3C3 (BioGRID) [PMID 34079125]; H3C4 (BioGRID) [PMID 34079125]; H3C6 (BioGRID) [PMID 34079125]; H3C7 (BioGRID) [PMID 34079125]; H3C8 (BioGRID) [PMID 34079125]; HBS1L (IntAct/BioGRID) [PMID 23602568]; HDGF (IntAct/BioGRID) [PMID 21907836]; HDGFL2 (BioGRID) [PMID 33961781]; HDLBP (BioGRID) [PMID 36244648]; HECW2 (BioGRID) [PMID 24163370]; HERC2 (BioGRID) [PMID 29511261]; HIRIP3 (IntAct/BioGRID) [PMID 23602568]; HMGN3 (IntAct/BioGRID) [PMID 23602568]; HNRNPA1 (IntAct/BioGRID) [PMID 23602568]; HNRNPC (IntAct/BioGRID/HPRD) [PMID 15034300, 23602568, 35831314]; HNRNPDL (BioGRID) [PMID 35831314]; HNRNPH1 (BioGRID) [PMID 26760575, 35831314]; HNRNPM (IntAct/BioGRID) [PMID 25852190, 35831314]; HNRNPU (BioGRID) [PMID 35831314]; HNRNPUL1 (BioGRID) [PMID 35831314].
SRPK1 interacts with HP1BP3 (IntAct/BioGRID) [PMID 32707033]; HSP90AA1 (BioGRID) [PMID 22939624]; HSP90AB1 (IntAct) [PMID 22939624]; HSPB1 (IntAct/BioGRID) [PMID 32707033]; IFI16 (BioGRID) [PMID 25693804]; IFIT5 (IntAct/BioGRID) [PMID 23602568]; IKBKG (IntAct/BioGRID) [PMID 20098747]; ILF2 (BioGRID) [PMID 35831314]; ILF3 (IntAct/BioGRID) [PMID 25852190, 35831314]; INO80B (BioGRID) [PMID 28561026]; IQGAP1 (BioGRID) [PMID 27684187]; ISG15 (BioGRID) [PMID 33024031]; ITFG1 (BioGRID) [PMID 25437307]; JHY (IntAct/BioGRID) [PMID 23602568]; JUN (IntAct) [PMID 25609649]; KCNAB1 (IntAct/BioGRID) [PMID 23602568]; KCNN2 (IntAct/BioGRID) [PMID 23602568]; KIF14 (BioGRID) [PMID 31586073]; KIF23 (BioGRID) [PMID 31586073]; KPNA2 (IntAct/BioGRID) [PMID 23602568]; KPTN (IntAct/BioGRID) [PMID 23602568]; KRAS (BioGRID) [PMID 27684187]; KRI1 (IntAct/BioGRID) [PMID 32707033]; KRR1 (IntAct/BioGRID) [PMID 23602568, 32707033]; LAMC1 (IntAct/BioGRID) [PMID 23602568].
SRPK1 interacts with LARP1 (IntAct/BioGRID) [PMID 23602568]; LARP7 (BioGRID) [PMID 29845934]; LAS1L (IntAct/BioGRID) [PMID 32707033]; LBR (IntAct/HPRD) [PMID 10390541, 19674106]; LCE3D (IntAct/BioGRID) [PMID 23602568]; LGALS9 (BioGRID) [PMID 31995728]; LIMK1 (IntAct/BioGRID) [PMID 23602568]; LIN28A (IntAct) [PMID 34816099]; LINC00312 (IntAct) [PMID 23602568]; LRPAP1 (BioGRID) [PMID 33961781]; LRRC31 (BioGRID) [PMID 33005030]; LRRK2 (IntAct/BioGRID) [PMID 17400507]; LTF (IntAct/BioGRID) [PMID 32707033]; LUC7L (IntAct/BioGRID) [PMID 23602568, 26186194, 28514442, 33961781]; LUC7L2 (IntAct/BioGRID) [PMID 23602568, 26186194, 28514442, 32707033, 33961781]; LUC7L3 (IntAct/BioGRID) [PMID 12565863, 32707033]; LUZP1 (BioGRID) [PMID 36736316]; LYAR (IntAct/BioGRID) [PMID 17353931, 32707033]; MACROH2A1 (IntAct/BioGRID) [PMID 23602568]; MAFB (BioGRID) [PMID 31822558]; MAGEB1 (IntAct/BioGRID) [PMID 23602568]; MAGEB2 (BioGRID) [PMID 33961781]; MAGI1 (BIND) [PMID 16209947]; MAGOH (IntAct/BioGRID) [PMID 23602568]; MAOB (IntAct/BioGRID) [PMID 21988832].
SRPK1 interacts with MAP1LC3A (IntAct/BioGRID) [PMID 23602568]; MAP2K1 (BioGRID) [PMID 27684187]; MAP2K3 (BioGRID) [PMID 27684187]; MAP3K14 (IntAct/BioGRID) [PMID 30833792]; MAP4K2 (IntAct/BioGRID) [PMID 32707033]; MAPK12 (IntAct/BioGRID) [PMID 23602568]; MAPK14 (IntAct/BioGRID) [PMID 23602568]; MAPKAPK5 (IntAct/BioGRID) [PMID 23602568]; MAPT (BioGRID) [PMID 23197718]; MATR3 (BioGRID) [PMID 29511296]; MBNL3 (IntAct/BioGRID) [PMID 23602568]; MBP (HPRD) [PMID 10390541]; MCM4 (IntAct/BioGRID) [PMID 32707033]; MCM7 (BioGRID) [PMID 35831314]; MEN1 (BioGRID) [PMID 35850772]; METTL14 (IntAct/BioGRID) [PMID 23602568, 36597993]; MFAP1 (IntAct/BioGRID) [PMID 32707033]; MKI67 (IntAct/BioGRID) [PMID 26949251]; MKNK2 (IntAct) [PMID 23602568]; MOB3C (BioGRID) [PMID 37536630]; MPO (IntAct/BioGRID) [PMID 32707033]; MRPL43 (IntAct/BioGRID) [PMID 23602568]; MRPS11 (IntAct/BioGRID) [PMID 23602568]; MRTO4 (IntAct/BioGRID) [PMID 32707033]; MTDH (IntAct/BioGRID) [PMID 34591612].
SRPK1 interacts with MYC (BioGRID) [PMID 29467282, 35013218]; MYCN (BioGRID) [PMID 35013218]; MYO1C (IntAct/BioGRID) [PMID 32707033]; NAT10 (IntAct/BioGRID) [PMID 26344197, 32707033]; NCBP1 (IntAct/BioGRID) [PMID 32707033]; NCK2 (IntAct/BioGRID) [PMID 23602568]; NCL (BioGRID) [PMID 27049334]; NEK4 (IntAct/BioGRID) [PMID 25798074]; NELFE (IntAct/BioGRID) [PMID 23602568]; NFX1 (BioGRID) [PMID 31059266]; NIFK (IntAct/BioGRID) [PMID 32707033]; NKAP (IntAct/BioGRID) [PMID 23602568]; NKRF (IntAct/BioGRID) [PMID 32707033]; NOC2L (IntAct/BioGRID) [PMID 32707033]; NOL4L (IntAct/BioGRID) [PMID 23602568]; NOP16 (IntAct/BioGRID) [PMID 23602568]; NOP2 (BioGRID) [PMID 26344197]; NOVA1 (IntAct/BioGRID) [PMID 23602568]; NPM1 (BioGRID) [PMID 35271311]; NR2C2 (BioGRID) [PMID 30463901]; NSA2 (IntAct/BioGRID) [PMID 32707033]; NSG1 (IntAct/BioGRID) [PMID 23602568, 32707033]; NSMCE4A (IntAct/BioGRID) [PMID 23602568]; NSRP1 (IntAct/BioGRID) [PMID 23602568]; NTRK1 (BioGRID) [PMID 25921289].
SRPK1 interacts with NUDT21 (IntAct/BioGRID) [PMID 23602568]; NUPR1 (BioGRID) [PMID 32780723]; NXT2 (IntAct/BioGRID) [PMID 23602568]; OCEL1 (IntAct/BioGRID) [PMID 23602568]; ODF2 (IntAct) [PMID 35709258]; OR6B3 (IntAct/BioGRID) [PMID 23602568]; P2RX6 (IntAct) [PMID 23602568]; PABPC1 (IntAct/BioGRID) [PMID 23602568]; PAK4 (IntAct/BioGRID) [PMID 23602568]; PAXIP1 (BioGRID) [PMID 22990118]; PCBP1 (IntAct/BioGRID) [PMID 23602568, 27684187]; PDCD11 (IntAct/BioGRID) [PMID 32707033]; PDGFRA (IntAct/BioGRID) [PMID 23602568]; PDPK1 (IntAct/BioGRID) [PMID 23602568]; PELI1 (IntAct/BioGRID) [PMID 23602568]; PELI2 (IntAct/BioGRID) [PMID 23602568]; PELP1 (IntAct/BioGRID) [PMID 32707033]; PEX19 (IntAct/BioGRID) [PMID 21988832]; PFN1 (IntAct/BioGRID) [PMID 23602568]; PHF5A (IntAct/BioGRID) [PMID 32707033, 35831314]; PHF7 (IntAct/BioGRID) [PMID 23602568]; PIH1D1 (BioGRID) [PMID 28515276]; PLEKHA4 (BioGRID) [PMID 31091453]; PLK3 (IntAct/BioGRID) [PMID 32707033]; PNN (IntAct/BioGRID) [PMID 23602568, 28514442].
SRPK1 interacts with POLR2E (IntAct/BioGRID) [PMID 23602568]; PPAN (IntAct/BioGRID) [PMID 32707033]; PPIA (IntAct/BioGRID) [PMID 23602568]; PPIG (IntAct/BioGRID) [PMID 23602568]; PPIL1 (IntAct/BioGRID) [PMID 23602568]; PPM1G (BioGRID) [PMID 26344197]; PPP2R2A (BioGRID) [PMID 35831314]; PRB3 (IntAct/BioGRID) [PMID 32707033]; PRKN (BioGRID) [PMID 35256949, 35509820]; PRKRA (BioGRID) [PMID 33961781]; PRM1 (BioGRID/HPRD) [PMID 10390541]; PRP4K (IntAct/BioGRID) [PMID 32707033]; PRPF38A (IntAct/BioGRID) [PMID 22365833, 23602568, 32707033]; PRPF4 (IntAct/BioGRID) [PMID 32707033]; PRPF8 (IntAct/BioGRID/HPRD) [PMID 15034300, 35831314]; PSMA7 (IntAct) [PMID 23602568]; PSMC2 (BioGRID) [PMID 35831314]; PSMD13 (BioGRID) [PMID 35831314]; PSPC1 (BioGRID) [PMID 35271311]; PTDSS1 (IntAct/BioGRID) [PMID 32707033]; PTK2 (IntAct/BioGRID) [PMID 23602568, 32707033]; PTPN6 (BioGRID) [PMID 28675297]; PUF60 (IntAct/BioGRID) [PMID 32707033, 33961781]; PUM3 (IntAct/BioGRID) [PMID 32707033]; PURG (BioGRID) [PMID 33961781].
SRPK1 interacts with PWP1 (IntAct/BioGRID) [PMID 32707033]; PYM1 (IntAct/BioGRID) [PMID 25852190]; RACK1 (BioGRID) [PMID 35271311]; RAD18 (BioGRID) [PMID 31076518]; RAF1 (BioGRID) [PMID 36244648]; RALY (IntAct/BioGRID) [PMID 32707033, 35831314]; RARA (BioGRID) [PMID 35271311]; RBM23 (IntAct/BioGRID) [PMID 23602568]; RBM27 (IntAct/BioGRID) [PMID 28514442, 32707033, 33961781]; RBM28 (IntAct/BioGRID) [PMID 32707033]; RBM34 (IntAct/BioGRID) [PMID 32707033, 33961781]; RBM39 (IntAct/BioGRID) [PMID 23602568, 28302793, 32707033, 35271311]; RBM4 (IntAct/DIP) [PMID 17284590]; RBM42 (BioGRID) [PMID 35271311]; RBM8A (IntAct/BioGRID) [PMID 23602568, 35271311]; RBMS2 (IntAct/BioGRID) [PMID 23602568]; RBMX2 (BioGRID) [PMID 33961781]; RC3H1 (BioGRID) [PMID 30209976]; RC3H2 (BioGRID) [PMID 30209976]; RECQL4 (BioGRID) [PMID 29229926]; RIMS4 (IntAct/BioGRID) [PMID 23602568]; RIOK2 (BioGRID) [PMID 33961781]; RNPS1 (IntAct/BioGRID) [PMID 17353931, 23602568, 28514442, 32707033, 33961781]; RPF2 (IntAct/BioGRID) [PMID 32707033]; RPL13 (BioGRID) [PMID 33961781].
SRPK1 interacts with RPL13A (BioGRID) [PMID 33961781]; RPL15 (BioGRID) [PMID 33961781]; RPL17 (BioGRID) [PMID 33961781]; RPL28 (BioGRID) [PMID 33961781]; RPL3 (BioGRID) [PMID 33961781]; RPL31 (BioGRID) [PMID 34079125]; RPL36 (BioGRID) [PMID 33961781]; RPL37 (IntAct/BioGRID) [PMID 25852190]; RPL4 (BioGRID) [PMID 33961781]; RPL5 (BioGRID) [PMID 35271311]; RPLP0 (BioGRID) [PMID 33961781]; RPS14 (IntAct/BioGRID) [PMID 28514442, 33961781]; RPS16 (BioGRID) [PMID 35271311]; RPS6 (BioGRID) [PMID 33961781]; RPS6KB2 (IntAct/BioGRID) [PMID 23602568]; RRP15 (IntAct/BioGRID) [PMID 32707033]; RRP1B (IntAct/BioGRID) [PMID 32707033]; RRP8 (IntAct/BioGRID) [PMID 32707033]; RRS1 (IntAct/BioGRID) [PMID 32707033]; RSRC1 (IntAct/BioGRID) [PMID 23602568]; RSRC2 (IntAct/BioGRID) [PMID 23602568]; RSRP1 (IntAct/BioGRID) [PMID 23602568]; RYBP (IntAct) [PMID 34316702]; SAFB (IntAct/BioGRID/HPRD) [PMID 11509566, 19674106, 21130767]; SAFB2 (IntAct) [PMID 19674106].
SRPK1 interacts with SANBR (IntAct/BioGRID) [PMID 23602568]; SART1 (BioGRID) [PMID 22939629]; SCAF11 (HPRD) [PMID 8208298]; SCYL3 (IntAct/BioGRID) [PMID 32707033]; SEC23B (IntAct/BioGRID) [PMID 23602568]; SERF1A (IntAct) [PMID 23602568]; SERF1B (IntAct) [PMID 23602568]; SERPINB10 (IntAct/BioGRID) [PMID 23602568]; SETD3 (IntAct/BioGRID) [PMID 23602568]; SF1 (IntAct) [PMID 26420826]; SF3A3 (BioGRID) [PMID 22939629]; SF3B2 (BioGRID) [PMID 35831314]; SFMBT1 (IntAct/BioGRID) [PMID 23602568]; SIRT7 (BioGRID) [PMID 22586326, 32711345]; SKA3 (BioGRID) [PMID 33106477]; SLAIN2 (IntAct/BioGRID) [PMID 23602568]; SLC4A1AP (IntAct/BioGRID) [PMID 23602568]; SLPI (IntAct/BioGRID) [PMID 32707033]; SMARCB1 (IntAct) [PMID 30108113]; SMC4 (BioGRID) [PMID 35831314]; SMURF1 (BioGRID) [PMID 34662580]; SNRNP40 (IntAct/BioGRID) [PMID 32707033]; SNRNP70 (IntAct/BioGRID/HPRD) [PMID 9472028, 12417631, 23602568, 29802200, 32707033, 33961781]; SNRPA (IntAct/BioGRID) [PMID 32707033, 35271311]; SNRPB (BioGRID) [PMID 35271311].
SRPK1 interacts with SNRPC (IntAct/BioGRID) [PMID 32707033, 33961781, 35271311]; SNRPD2 (BioGRID) [PMID 35271311]; SNRPD3 (IntAct/BioGRID) [PMID 30021884, 33961781]; SNRPF (BioGRID) [PMID 35271311]; SNRPGP15 (IntAct/BioGRID) [PMID 32707033]; SON (IntAct/BioGRID) [PMID 23602568, 32707033]; SOX2 (BioGRID) [PMID 34732716]; SOX9 (BioGRID) [PMID 23602568]; SPAG11B (IntAct) [PMID 23602568]; SPANXN4 (IntAct/BioGRID) [PMID 23602568]; SPATS2 (IntAct/BioGRID) [PMID 23602568]; SQSTM1 (BioGRID) [PMID 33545068]; SREK1 (IntAct/BioGRID/HPRD) [PMID 14559993, 23602568, 32707033]; SRP19 (BioGRID) [PMID 35271311]; SRP68 (BioGRID) [PMID 35271311]; SRP9 (BioGRID) [PMID 35271311]; SRPK2 (IntAct/BioGRID) [PMID 21157427, 32707033, 33961781]; SRPK3 (IntAct/BioGRID) [PMID 23602568, 32707033]; SRRM1 (IntAct/BioGRID/HPRD) [PMID 9472028, 32707033]; SRRM2 (IntAct/BioGRID) [PMID 23602568, 25852190, 32707033]; SRSF1 (IntAct/BioGRID/HPRD) [PMID 8208298, 9472028, 10196197, 12565863, 17517895, 23602568 and 1 more]; SRSF10 (IntAct/BioGRID) [PMID 23602568, 34316707]; SRSF11 (IntAct/BioGRID) [PMID 32707033, 33961781]; SRSF12 (IntAct/BioGRID) [PMID 23602568]; SRSF2 (IntAct/BioGRID) [PMID 21157427, 23602568].
SRPK1 interacts with SRSF3 (IntAct/BioGRID/HPRD) [PMID 8208298, 23602568, 33961781]; SRSF4 (HPRD) [PMID 8208298]; SRSF5 (IntAct/BioGRID/HPRD) [PMID 8208298, 32707033]; SRSF6 (IntAct/BioGRID/HPRD) [PMID 8208298, 23602568, 33961781]; SRSF7 (IntAct/BioGRID) [PMID 23602568, 33961781]; SRSF8 (IntAct/BioGRID) [PMID 23602568]; SSRP1 (IntAct/BioGRID/HPRD) [PMID 15034300, 35271311, 35831314]; STAU1 (IntAct/BioGRID) [PMID 23602568]; STK26 (IntAct/BioGRID) [PMID 23602568]; SUDS3 (IntAct/BioGRID) [PMID 23602568]; SURF6 (IntAct/BioGRID) [PMID 32707033]; SYK (IntAct/BioGRID) [PMID 32707033]; TAAR8 (IntAct) [PMID 23602568]; TAF15 (BioGRID) [PMID 35831314]; TAF1B (IntAct/BioGRID) [PMID 23602568]; TARDBP (BioGRID) [PMID 20020773, 35831314]; TCEAL2 (IntAct) [PMID 23602568]; TF (IntAct/BioGRID) [PMID 32707033]; TFEB (IntAct/BioGRID) [PMID 23602568]; TGFB1 (BioGRID) [PMID 27684187]; THRAP3 (IntAct/BioGRID) [PMID 23602568]; TJP2 (BioGRID) [PMID 23602568, 34079125]; TNFRSF10C (IntAct/BioGRID) [PMID 23602568]; TOP1 (IntAct/BioGRID) [PMID 32707033, 35271311]; TOP2A (IntAct/BioGRID/HPRD) [PMID 15034300, 32707033, 35831314].
SRPK1 interacts with TP53 (IntAct/BioGRID) [PMID 21130767, 32807901]; TRA2B (IntAct/BioGRID) [PMID 23602568]; TRIM25 (BioGRID) [PMID 29117863]; TRIM65 (IntAct/BioGRID) [PMID 23602568]; TRIM67 (BioGRID) [PMID 36215168]; TRIP4 (BioGRID) [PMID 27684187]; TULP2 (IntAct) [PMID 23602568]; U2AF1 (IntAct/BioGRID/HPRD) [PMID 9472028, 22365833, 23602568, 28514442, 33961781]; U2AF2 (IntAct/BioGRID/HPRD) [PMID 9472028, 23602568, 28514442, 32707033, 33961781]; UBD (IntAct/BioGRID) [PMID 23602568]; UBE2E2 (IntAct/BioGRID) [PMID 23602568]; UBXN1 (BioGRID) [PMID 36736316]; UFL1 (BioGRID) [PMID 32807901]; URB2 (IntAct/BioGRID) [PMID 32707033]; USP39 (IntAct/BioGRID) [PMID 23602568, 32707033, 34544400]; USP7 (BioGRID) [PMID 36243803]; VANGL1 (IntAct/BioGRID) [PMID 23602568]; VDR (IntAct/BioGRID) [PMID 23602568]; VPS18 (BioGRID) [PMID 36736316]; VPS33A (BioGRID) [PMID 29778605]; VTA1 (BioGRID) [PMID 35831314]; WDR1 (IntAct) [PMID 23602568]; WDR55 (IntAct/BioGRID) [PMID 23602568]; WWOX (BioGRID) [PMID 24550385]; WWP2 (BioGRID) [PMID 31048545].
SRPK1 interacts with XRN2 (IntAct/BioGRID) [PMID 32707033]; YAF2 (BioGRID) [PMID 27684187]; YBX3 (IntAct/BioGRID) [PMID 25852190]; YPEL2 (IntAct/BioGRID) [PMID 23602568]; YPEL3 (IntAct) [PMID 23602568]; YTHDC1 (IntAct/BioGRID) [PMID 23602568]; YWHAB (IntAct) [PMID 15324660, 17353931]; YWHAG (IntAct/HPRD) [PMID 15324660, 17353931]; ZBTB2 (BioGRID) [PMID 33301849]; ZBTB38 (BioGRID) [PMID 26186194]; ZC3H18 (BioGRID) [PMID 29298432]; ZDHHC5 (IntAct) [PMID 31402609]; ZG16B (IntAct/BioGRID) [PMID 32707033]; ZKSCAN8 (IntAct) [PMID 23602568]; ZMYND11 (IntAct/BioGRID) [PMID 23602568]; ZNF321P (IntAct) [PMID 23602568]; ZNF330 (BioGRID) [PMID 34079125]; ZNF444 (IntAct/BioGRID) [PMID 23602568]; ZNF514 (IntAct/BioGRID) [PMID 23602568]; ZNF653 (BioGRID) [PMID 33961781]; ZRANB1 (BioGRID) [PMID 35944360]; ZRANB2 (IntAct/BioGRID) [PMID 23602568]; ZRSR2 (IntAct/BioGRID) [PMID 23602568, 26186194, 28514442, 33961781].
SRPK1 is in a complex with ACTA2 (CORUM) [PMID 12777385]; ACTG2 (CORUM) [PMID 12777385]; BRIX1 (CORUM) [PMID 12777385]; DDX1 (CORUM) [PMID 15531877]; DDX17 (CORUM) [PMID 15531877]; DDX21 (CORUM) [PMID 12777385, 15034300]; DDX3X (CORUM) [PMID 15531877]; DDX5 (CORUM) [PMID 15531877]; DGCR8 (CORUM) [PMID 15531877]; DHX15 (CORUM) [PMID 15531877]; DHX9 (CORUM) [PMID 12777385, 15034300]; DROSHA (CORUM) [PMID 15531877]; EBNA1BP2 (CORUM) [PMID 12777385]; EEF1A1 (CORUM) [PMID 12777385]; EEF2 (CORUM) [PMID 12777385]; EWSR1 (CORUM) [PMID 15531877]; FBL (CORUM) [PMID 12777385]; FUS (CORUM) [PMID 15531877]; GNL3 (CORUM) [PMID 12777385]; H1-10 (CORUM) [PMID 12777385]; H1-3 (CORUM) [PMID 12777385]; H2BC14 (CORUM) [PMID 12777385]; HNRNPA1 (CORUM) [PMID 12777385]; HNRNPC (CORUM) [PMID 15034300]; HNRNPDL (CORUM) [PMID 15531877].
SRPK1 is in a complex with HNRNPH1 (CORUM) [PMID 15531877]; HNRNPM (CORUM) [PMID 12777385, 15531877]; HNRNPU (CORUM) [PMID 12777385, 15531877]; HNRNPUL1 (CORUM) [PMID 15531877]; IGF2BP1 (CORUM) [PMID 12777385]; ILF2 (CORUM) [PMID 12777385, 15531877]; ILF3 (CORUM) [PMID 12777385, 15531877]; LUC7L2 (CORUM) [PMID 12777385]; LYAR (CORUM) [PMID 12777385]; MYBBP1A (CORUM) [PMID 12777385]; NAP1L1 (CORUM) [PMID 12777385]; NCL (CORUM) [PMID 12777385]; NOLC1 (CORUM) [PMID 12777385]; NOP56 (CORUM) [PMID 12777385]; NOP58 (CORUM) [PMID 12777385]; NPM1 (CORUM) [PMID 12777385]; PRPF8 (CORUM) [PMID 15034300]; PWP1 (CORUM) [PMID 12777385]; RALY (CORUM) [PMID 15531877]; RBM28 (CORUM) [PMID 12777385]; RPL10 (CORUM) [PMID 12777385]; RPL10A (CORUM) [PMID 12777385]; RPL11 (CORUM) [PMID 12777385]; RPL12 (CORUM) [PMID 12777385]; RPL13 (CORUM) [PMID 12777385].
SRPK1 is in a complex with RPL13A (CORUM) [PMID 12777385]; RPL14 (CORUM) [PMID 12777385]; RPL15 (CORUM) [PMID 12777385]; RPL17 (CORUM) [PMID 12777385]; RPL18 (CORUM) [PMID 12777385]; RPL18A (CORUM) [PMID 12777385]; RPL19 (CORUM) [PMID 12777385]; RPL21 (CORUM) [PMID 12777385]; RPL22 (CORUM) [PMID 12777385]; RPL23 (CORUM) [PMID 12777385]; RPL23A (CORUM) [PMID 12777385]; RPL24 (CORUM) [PMID 12777385]; RPL26 (CORUM) [PMID 12777385]; RPL27 (CORUM) [PMID 12777385]; RPL27A (CORUM) [PMID 12777385]; RPL28 (CORUM) [PMID 12777385]; RPL29 (CORUM) [PMID 12777385]; RPL3 (CORUM) [PMID 12777385]; RPL30 (CORUM) [PMID 12777385]; RPL31 (CORUM) [PMID 12777385]; RPL32 (CORUM) [PMID 12777385]; RPL35 (CORUM) [PMID 12777385]; RPL35A (CORUM) [PMID 12777385]; RPL36 (CORUM) [PMID 12777385]; RPL36A (CORUM) [PMID 12777385].
SRPK1 is in a complex with RPL37A (CORUM) [PMID 12777385]; RPL39 (CORUM) [PMID 12777385]; RPL4 (CORUM) [PMID 12777385]; RPL5 (CORUM) [PMID 12777385]; RPL6 (CORUM) [PMID 12777385]; RPL7 (CORUM) [PMID 12777385]; RPL7A (CORUM) [PMID 12777385]; RPL8 (CORUM) [PMID 12777385]; RPL9 (CORUM) [PMID 12777385]; RPL9P7 (CORUM) [PMID 12777385]; RPL9P8 (CORUM) [PMID 12777385]; RPLP0 (CORUM) [PMID 12777385]; RPLP1 (CORUM) [PMID 12777385]; RPLP2 (CORUM) [PMID 12777385]; RPS11 (CORUM) [PMID 12777385]; RPS12 (CORUM) [PMID 12777385]; RPS13 (CORUM) [PMID 12777385]; RPS14 (CORUM) [PMID 12777385]; RPS15 (CORUM) [PMID 12777385]; RPS15A (CORUM) [PMID 12777385]; RPS16 (CORUM) [PMID 12777385]; RPS17 (CORUM) [PMID 12777385]; RPS18 (CORUM) [PMID 12777385]; RPS2 (CORUM) [PMID 12777385]; RPS23 (CORUM) [PMID 12777385].
SRPK1 is in a complex with RPS24 (CORUM) [PMID 12777385]; RPS29 (CORUM) [PMID 12777385]; RPS3A (CORUM) [PMID 12777385]; RPS6 (CORUM) [PMID 12777385]; RPS7 (CORUM) [PMID 12777385]; RPS8 (CORUM) [PMID 12777385]; RPS9 (CORUM) [PMID 12777385]; RSL1D1 (CORUM) [PMID 12777385]; SCYL2 (CORUM) [PMID 12777385]; SLC25A5 (CORUM) [PMID 12777385]; SNU13 (CORUM) [PMID 12777385]; SRP14 (CORUM) [PMID 12777385]; SSRP1 (CORUM) [PMID 15034300]; TAF15 (CORUM) [PMID 15531877]; TARDBP (CORUM) [PMID 15531877]; TCOF1 (CORUM) [PMID 12777385]; TOP1 (CORUM) [PMID 12777385]; TOP2A (CORUM) [PMID 15034300]; TUBA1A (CORUM) [PMID 12777385]; TUBB1 (CORUM) [PMID 12777385]; TUFM (CORUM) [PMID 12777385]; U2AF1 (CORUM) [PMID 12777385]; U2AF2 (CORUM) [PMID 12777385]; YBX1 (CORUM) [PMID 12777385].